Organism: Homo sapiens
Source: Human Phenotype Ontology gene annotations

Genes with this phenotype in their diseases (1):
- MED12 (mediator complex subunit 12): cholestasis-pigmentary retinopathy-cleft palate syndrome (OMIM:301068, 1/4)

Phenotype: Convergence excess esotropia
An intermittent esotropia with binocular single vision present at distance fixation but esotropia on accommodation for near fixation. Usually associated with hypermetropia but patients can be emmetropic and rarely myopic. Associated with a high accommodative convergence/accommodation (AC/A) ratio.
Identifier: HP:0031766
Parent terms: is a Accommodative esotropia
